mesoderm
Drosophila melanogaster, FlyBase phenotype annotations (phenotypic class, or the anatomical structure affected)

Middle germ layer of the embryo (between ectoderm and endoderm) following gastrulation (Campos-Ortega and Hartenstein, 1997). Shortly after its formation, its cells undergo mitosis and it loses its regular epithelial architecture (Campos-Ortega and Hartenstein, 1997). In stage 9 it reorganizes into a regular monolayer of cuboidal cells that lines the ectoderm (Campos-Ortega and Hartenstein, 1997). At the end of stage 10 further cell divisions disrupt this structure and its cells reform into two layers in stage 11 (Campos-Ortega and Hartenstein, 1997). It finally splits up into separate cell masses in late stage 11 (Campos-Ortega and Hartenstein, 1997). Its derivatives include the muscles, heart and fat body (Campos-Ortega and Hartenstein, 1997).

Identifier: FBbt:00000126
Parent terms: is a germ layer
Child terms with annotated genes: head mesoderm (1); trunk mesoderm (32); caudal mesoderm (16)

Genes whose perturbation gives this phenotype (40):
- wg (wingless): wg<l-10> PMID:9435291
- gd (gastrulation-defective): gd<7> (germline clone) PMID:10887086
- cta (concertina): cta<5> PMID:26780298
- nst (nesthocker): nst<16923> (germline clone) PMID:22375049
- Rac2 (Rac2): Rac2<Δ> PMID:15634694
- rho (rhomboid): rho<7M43> PMID:9347915
- zwi: zwi<unspecified>
- CG14427 (uncharacterized protein): moat<2A> PMID:38922850
- kst (karst): kst<CPTI002266> (embryonic stage) PMID:32588528
- Raf (Raf oncogene): Raf<926> (absent) PMID:35538124
- fog (folded gastrulation): fog<4> PMID:26780298; fog<4> PMID:11171319; fog<S4> PMID:24222713
- Shc (SHC-adaptor protein): Shc<13G> (germline clone) PMID:15634694
- htl (heartless): htl<AB42> (embryonic stage) PMID:21613323; htl<AD326> (dorsal) PMID:8957001; htl<AB111> (dorsal) PMID:8957001; 16 more
- ths (thisbe): ths<759> PMID:19515694
- Rap1 (Rap1 GTPase): Rap1<CD3> (germline clone, maternal effect) PMID:9927420
- pbl (pebble): pbl<3> (embryonic stage) PMID:24198276; pbl<3> PMID:15634694; pbl<3> PMID:15128660; 4 more
- sgl (sugarless): sgl<08310> (germline clone) PMID:10433902
- tsl (torso-like): tsl<Δ> (embryonic stage, maternal effect, ventral) PMID:28495958
- twi (twist): twi<1> PMID:11124118; twi<1> PMID:8345109
- raw (raw): raw<1> (dorsal) PMID:22114909
- stumps (stumps): stumps<09904b> (dorsal) PMID:10224263; stumps<09904b> PMID:15634694; stumps<YY202> PMID:9778498; 3 more
- Gbeta13F (G protein beta subunit 13F): Gβ13F<Δ1-96A> (germline clone) PMID:26780298
- pyr (pyramus): pyr<c02915a> PMID:19158183; pyr<18> PMID:19515694
- Ggamma1 (G protein gamma subunit 1): Gγ1<N159> (germline clone) PMID:26780298
- aop (anterior open): aop<1> PMID:11051548
- how (held out wings): how<stru-3R-3> PMID:15723789
- sfl (sulfateless): sfl<03844> (germline clone) PMID:10433902
- pnt (pointed): pnt<Δ88> PMID:11051548
- fliI (flightless I): fliI<14> (maternal effect) PMID:2499511
- csw (corkscrew): csw<5> PMID:11729154; csw<Esev1A-eOP> (germline clone) PMID:15634694
- dpp (decapentaplegic): dpp<d6> PMID:17507674
- smog (smog): smog<null> PMID:26780298
- frc (fringe connection): frc<unspecified> PMID:11533660; frc<00073> (germline clone) PMID:11533660; frc<10098> (germline clone) PMID:11533660
- Tl (Toll): Tl<10b> (maternal effect) PMID:8244004; Tl<10b> PMID:1827421
- dl (dorsal): dl<15> PMID:10903186
- cni (cornichon): cni<AA12> PMID:7540118; cni<1> (maternal effect) PMID:7540118
- ush (u-shaped): ush<1> PMID:10861002
- da (daughterless): da<1> PMID:11688563
- abs (abstrakt): abs<14B> (heat sensitive) PMID:10607561
- sna (snail): sna<twi.g.PE> PMID:7635056

Further genes annotated to more specific terms (31):
- Alk (Anaplastic lymphoma kinase)
- bin (biniou)
- blow (blown fuse)
- byn (brachyenteron)
- cno (canoe)
- emc (extra macrochaetae)
- eya (eyes absent)
- fkh (fork head)
- foi (fear-of-intimacy)
- hh (hedgehog)
- hkb (huckebein)
- HLH54F (HLH54F)
- if (inflated)
- jeb (jelly belly)
- LanB1 (LanB1)
- LanB2 (Laminin B2)
- lmd (lame duck)
- mys (myospheroid)
- N (Notch)
- pcs (parcas)
- pnr (pannier)
- polo (polo)
- scw (screw)
- shn (schnurri)
- sr (stripe)
- srp (serpent)
- tin (tinman)
- tkv (thickveins)
- tld (tolloid)
- tll (tailless)
- tor (torso)
